Organism: Mus musculus (genes given as human orthologs)
Source: Harmonizome dataset MPO Gene-Phenotype Associations
Set type: phenotype
Association: gene-phenotype associations from phenotyping studies of knockout mice
Measurement: association by various assays depending on phenotype

Genes (30):
- TLL2 (tolloid like 2)
- COL12A1 (collagen type XII alpha 1 chain)
- SGCA (sarcoglycan alpha)
- FST (follistatin)
- TRIM32 (tripartite motif containing 32)
- ACTA1 (actin alpha 1, skeletal muscle)
- MSTN (myostatin)
- PPARGC1A (PPARG coactivator 1 alpha)
- BCKDK (branched chain keto acid dehydrogenase kinase)
- MTOR (mechanistic target of rapamycin kinase)
- NMNAT2 (nicotinamide nucleotide adenylyltransferase 2)
- SLC6A6 (solute carrier family 6 member 6)
- INHBB (inhibin subunit beta B)
- PAX7 (paired box 7)
- LEPR (leptin receptor)
- GRB10 (growth factor receptor bound protein 10)
- CHRNE (cholinergic receptor nicotinic epsilon subunit)
- BMAL1 (basic helix-loop-helix ARNT like 1)
- WFIKKN2 (WAP, follistatin/kazal, immunoglobulin, kunitz and netrin domain containing 2)
- WFIKKN1 (WAP, follistatin/kazal, immunoglobulin, kunitz and netrin domain containing 1)
- MTM1 (myotubularin 1)
- EFEMP1 (EGF-like fibulin extracellular matrix protein 1)
- RPS6KB1 (ribosomal protein S6 kinase B1)
- CCL13 (C-C motif chemokine ligand 13)
- NOS1 (nitric oxide synthase 1)
- GARS1 (glycyl-tRNA synthetase 1)
- COL6A3 (collagen type VI alpha 3 chain)
- BARX2 (BARX homeobox 2)
- INHBA (inhibin subunit beta A)
- HOXC10 (homeobox C10)

Gene list: abnormal muscle weight
any anomaly in the average muscle weight (Mammalian Phenotype Ontology, MP_0004233)
Link: http://www.informatics.jax.org/searches/Phat.cgi?id=MP:0004233
